Lymphoid Neoplasm
Homo sapiens, Harmonizome dataset DisGeNET Gene-Disease Associations

Link: https://www.disgenet.org/browser/0/1/0/C0598798
Set type: disease
Association: gene-disease associations curated from genetic association studies
Measurement: genetic association by data aggregation from genome-wide association and other genetic association studies

Genes (29):
SOX11, HMGA1, JAK2, FOSB, MTHFR, ATM, BCL2, PDGFRA, ABL1, TCP1, FLT3, CDCA7, STAT5A, EPM2A, TNFRSF8, FGFR1, TNF, FOS, XRCC5, NOTCH1, JUND, TRIP11, IL3, TGFB1, JUNB,
TYK2, JUN, BRCA1, STAT5B
